GO term: JUN kinase phosphatase activity
Species: Macaca mulatta
Database: Gene Ontology annotations
Description: Catalysis of the reaction: JUN kinase serine/threonine/tyrosine phosphate + H2O = JUN kinase serine/threonine/tyrosine + phosphate.
Identifier: GO:0008579
Parent terms: is a protein tyrosine/serine/threonine phosphatase activity
Aspect: molecular function
Evidence codes: IBA biological aspect of ancestor

Genes annotated directly (1):
- DUSP19 (dual specificity phosphatase 19): enables, IBA
